# positive regulation of sarcomere organization

Organism: Macaca mulatta
Source: Gene Ontology annotations
Aspect: biological process
Evidence codes: IEA electronic annotation

Any process that increases the rate, frequency or extent of myofibril assembly by organization of muscle actomyosin into sarcomeres. The sarcomere is the repeating unit of a myofibril in a muscle cell, composed of an array of overlapping thick and thin filaments between two adjacent Z discs.

Genes annotated directly: involved in, IEA (4):
- PROX1 (prospero homeobox 1)
- BMP10 (bone morphogenetic protein 10)
- EDN1 (endothelin 1)
- TTN (titin)

Identifier: GO:0060298
Synonyms: positive regulation of sarcomere organisation
Parent terms: is a positive regulation of striated muscle cell differentiation; is a positive regulation of cytoskeleton organization; is a regulation of sarcomere organization; is a positive regulation of supramolecular fiber organization
Regulates: positively regulates sarcomere organization
